Life stage: 101 min post first-cleavage Ce
Species: Caenorhabditis elegans
Database: WormBase development annotations
Description: The time period encompassing the 101st minute post first cleavage at 20 Centigrade with respect to Sulston's lineage tree.
Identifier: WBls:0000212
Parent terms: is a occurrent; is a C. elegans life stage occurring during gastrulation; part of gastrulating embryo Ce

Genes expressed at this stage: WBPaper00040986 (5):
egl-27 ref-1 end-3 med-2 end-1
